Organism: Xenopus tropicalis
Source: Gene Ontology annotations
Aspect: cellular component
Evidence codes: IBA biological aspect of ancestor; ISS sequence or structural similarity

Genes annotated directly (3):
- castor2 (cytosolic arginine sensor for mTORC1 subunit 2): part of, ISS
- seh1l (SEH1 like nucleoporin): part of, ISS
- wdr24 (WD repeat domain 24): part of, IBA

GO term: GATOR2 complex
A multiprotein subcomplex of the GATOR complex that regulates TORC1 signaling by interacting with the Rag GTPase. In human, this complex consists of WDR24, WDR59, MIOS, SEH1L, and SEC13. In S. cerevisiae, this complex is referred to as SEACAT and contains the Sea2p, Sea3p, Sea4p, Seh1p, Sec13p proteins.
Identifier: GO:0061700
Synonyms: SEACAT complex
Parent terms: is a protein-containing complex; part of Seh1-associated complex
